# junctional epidermolysis bullosa Herlitz type

Organism: Homo sapiens
Source: GenCC gene-disease validity submissions

Genes (3):
- LAMA3 (laminin subunit alpha 3): strong (autosomal recessive, Genomics England PanelApp); strong (autosomal recessive, Labcorp Genetics (formerly Invitae)) PMID:10366601 PMID:11810295; supportive (autosomal recessive, Orphanet) PMID:20301304
- LAMB3 (laminin subunit beta 3): definitive (autosomal recessive, Ambry Genetics); strong (autosomal recessive, Genomics England PanelApp); strong (autosomal recessive, Labcorp Genetics (formerly Invitae)) PMID:9205497 PMID:9242513; definitive (autosomal recessive, Laboratory for Molecular Medicine); 2 more
- LAMC2 (laminin subunit gamma 2): strong (autosomal recessive, Genomics England PanelApp); strong (autosomal recessive, Labcorp Genetics (formerly Invitae)) PMID:11907499 PMID:15373767; supportive (autosomal recessive, Orphanet) PMID:20301304

Identifier: MONDO:0009182
